Compound: oridonin derivative 32 [PMID: 38751194]
Species: Homo sapiens
Database: Probes & Drugs

Targets (6):
- CYP1A2 (cytochrome P450 family 1 subfamily A member 2): biochemical pActivity 6.95
- CYP2C19 (cytochrome P450 family 2 subfamily C member 19): biochemical pActivity 7.41
- CYP2C9 (cytochrome P450 family 2 subfamily C member 9): biochemical pActivity 6.93
- CYP2D6 (cytochrome P450 family 2 subfamily D member 6 (gene/pseudogene)): biochemical pActivity 7.06
- CYP3A4 (cytochrome P450 family 3 subfamily A member 4): biochemical pActivity 7.16
- NLRP3 (NLR family pyrin domain containing 3): inhibitor; biochemical pActivity 7.11; cellular pActivity 7.98
